Organism: Homo sapiens
Source: Harmonizome dataset GWASdb SNP-Disease Associations
Set type: disease
Association: gene-disease associations by manual GWAS curation
Measurement: genetic association by data aggregation from genome-wide association and other genetic association studies

Genes (983):
ARMS2, CFH, HERC2, GABRG3, OCA2, MC1R, SKIC2, CFHR4, HTRA1, AFG3L1P, CDKN2B, C3, ZNF276, DPEP1, SPATA33, COL5A1, CFB, SPIRE2, ATOH7, LOXL1, KCNT2, CDK10, CFHR1, DHX15, FANCA,
FNDC3B, RASIP1, RBFOX1, RERE, PLEKHA1, C2, PTGER3, LRRK1, CHMP1A, TYR, APOC1, LAMA2, PRDM7, DBNDD1, PTPRD, LOC100506532, TCF4, CDKN2B-AS1, LRP1B, COL8A2, ZBTB41, ANKRD11, CFHR5, ADPRS, AKAP12,
DCLK1, CHEK2, MIPEP, RASGRF1, ASPA, CETP, MIR9-2HG, BCAS3, CSMD1, IRF4, SYN3, PLEKHA7, KIAA0825, HS6ST3, SDK1, ZMAT4, PTPRN2, SLIT3, F13B, RFTN1, MYPN, ASPM, SPATA2L, AKAP6, COL4A3,
ARID3A, VIPR2, NPLOC4, CPNE7, IDO2, ATXN2, FAM53B, COL11A1, RSPO1, MTOR, COL8A1, TRAPPC3, SPG7, ABRAXAS2, LINC00578, FILIP1L, NEDD9, ABCA1, GRIA4, LINC00290, LMO7, IFT54, ZNF536, CDH13, CFHR3,
SCFD2, RDH5, LPAR1, NPAS3, CACNA2D1, TSHR, DENND2A, DENND1A, SNTB1, SLC16A8, NOTCH4, SOX5, TGFBR1, CFHR2, RASGRF2, TNKS, CRB1, ESRRG, PEX14, CMSS1, CHRNG, BICC1, CTNND2, ADAMTS6, SEMA3A,
MCUB, SHISA6, TACC2, PIAS2, MYH9, RAD51B, MYO1D, MAML2, RPTOR, AKAP13, CTIF, SRSF2, TTC3, NELFE, SNTG1, TMEM132D, VAV2, PDGFRA, TMEM248, CWC27, TENM4, LRRC4C, SMAD3, BTBD16, MACROD2,
DRC4, ZEB2, ARID5B, TMEM132C, TNXB, LOC100129620, CAV2, NCAM2, SLC6A5, FOCAD, ARHGAP22, CHSY1, MGAT5, CNTN5, NDST4, MARCHF1, SRBD1, RNF125, SLC24A4, KCNQ5, CTNNA2, ZNF778, PTPRR, ADAMTS9-AS2, SYNPO,
GLIS1, GPCPD1, WDPCP, WHR1, TJP2, LOC646021, USP53, DPP10, GAS7, C14orf39, USP37, PTPRT, CENPBD1P, USH2A, LARGE1, MTUS1, PCCA, FLI1, B3GLCT, TMCO1, COL10A1, REST, EGFL8, ADAMTSL1, NR3C2,
RORB, RNF5, BABAM2, GRM7, AGPAT1, ADAMTS16, PML, PLXNA4, VASH2, ASIC2, ATP8A1, TAFA1, PLA2G12A, TANC1, TOMM40, ZBTB20, CHURC1, CERS2, LOC339529, TIMP3, PROM1, ETV6, SDR9C7, CDC50CP, DCLK3,
SRPK2, TXNRD2, MIR100HG, CNDP2, VAX2, NTRK2, FAT3, SPTBN1, UCHL3, MYSM1, PLXDC2, ATXN1, EDIL3, ENOX1, CLSTN2, BMP6, TIMELESS, LOC729173, TBC1D4, GPR152, MAP2, MTHFD1L, CADPS, PKHD1, LOC729305,
ADD3, SCN2B, PPP1R3B, TNFRSF11A, FLT1, PTPRG, HERC1, RREB1, FBXL17, UBXN4, DNAH5, NECTIN2, TNFRSF10A, LOC284395, DAB1, PRKCH, SCN4A, EHMT2, DOCK9, WRN, TTLL4, CYP27C1, LY6G6F, ZNF827, ITPKB,
PTGES3, LARGE2, PDE7B, SLC30A8, SMPDL3B, SS18, CDKN2A, AIG1, ARHGAP42, MIP, LOC643339, VEPH1, CSF1R, SIX6, CNKSR2, TECRL, FHIT, INSR, ADGRA2, DNAH9, PPARD, CDH4, BMPR1A, PPARGC1A, ERI1,
SGF29, NUPR1, CDH2, CS, FBXO15, PDE4D, ANKRD45, NSMCE2, MAPK8IP1, CDH1, KCTD7, GRK5, PPP3CA, LOC100506085, OSCP1, GATA4, PARP8, LOC100506023, SLC8A3, COMMD6, SGCZ, RGS6, BTBD2, PLB1, ADORA3,
NTMT1, SNHG32, DAZAP1, YY1AP1, CPB1, ADCYAP1R1, CAP2, EPB41L4A, TVP23B, CYP7B1, CAPN7, LOC400655, KCNE3, WIPF3, LDB2, CCDC102A, SUCLG2, FOXP1, PEX16, OBSCN, SET, MSN, PRRC2C, UBR7, DYNC2I2,
KLHL22, CHD4, EIF2AK4, CLEC12B, METTL16, RIMS3, FRAT2, CEMIP, LINC02389, ELP2, NFIB, NUB1, IGSF9, ZNRF1, CREB5, STAT6, STK32B, CAPN9, PCSK2, OSBPL6, BMP2, LOC100147773, LOC728755, PHF21A, HDAC9,
KAZN, CLIC5, THSD7B, PTPA, MALRD1, SKA1, DOK5, ANKRD44, SULT1A2, MLLT3, STAU2, GLI3, SATB1, PRKAG3, NUDT8, MSRB3, AKAP11, CELSR1, MTG2, SPAG16, AFAP1, NRXN3, SNORD48, PAN2, KRT74,
CACNA1C, SETBP1, TOMM34, GJA8, SLC27A2, FSTL5, ARL15, MYO16, MTA1, SCGB2A2, INHBC, SLC9C2, GNB3, USP5, APBB1IP, SLC24A5, DARS2, CHCT1, KLHL20, MAP3K19, AIP, SLC44A2, NAPEPLD, SAPCD1, LINC00477,
ROBO1, NAA30, ADAMTS17, CAMK2D, CDKL1, CNTNAP4, LHFPL6, GRAMD1B, MFSD11, PTGES, TPI1, RCAN2, CEP85L, NDST3, RYR2, ADCY2, WDR82, ASTN2, UNC13C, ABCA4, ARHGAP24, MSH5, LY6K, IFNGR1, TAF15,
FAM169BP, TRMT13, LIPC, DTHD1, ANTXR1, SLC38A7, DSTYK, PAX9, ATP6V0D2, MAGI1, HDAC4, LRRC23, FLNB, DCC, KDM7A, CRMP1, LOC100288181, PPP2R2C, PPM1H, TSNARE1, SVIL, FRMD4B, SLC35A3, PDE4B, TBX10,
SERPINE2, KCNK17, LRCH1, NEDD4L, TNS1, RPSAP52, DENND2B, ANKRD16, MEGF11, MSRA, PLCB1, RAB3C, PACRG, PPFIBP2, NPSR1, ALPK1, DAOA-AS1, KRT26, AGAP1, SEZ6L, ENPP1, CLUL1, AIF1, PARVB, PARD3B,
IGFBP7, GRID2, KLF12, CEP135, DNAI3, YOD1, DNER, METTL4, LY6G5C, AGL, RRP1, PFKL, PIK3R5, RETREG1, PSORS1C2, FSIP1, RNASEL, NKAIN3, MTAP, ZNF717, KIF21B, C8B, CNTN1, SLC9A9, TNFRSF10A-DT,
PADI1, MAP2K1, PBX1, ZDHHC2, PXYLP1, PEMT, GPR180, SORCS3, CAMK4, UBASH3A, TMEM45A, DENND1C, C19orf81, SERPINF2, POLR2B, TNFRSF13B, XYLT1, MPZL1, PAX6, ZDHHC19, FMN1, SOD2, VWA8, NALF1, DGKB,
FXYD1, ABCC4, EGFR, FAM177B, PARVG, BSX, INPP4B, GART, NWD2, CACNA1E, ADAMTS5, TMTC2, TBCA, DENND10, LHX6, SLC25A37, ADGRV1, EPHB1, MOCS1, RMDN2, ZNF622, LOC100652770, NOD1, OR1Q1, SGSM2,
RSU1, PCDH9, LOC400682, CPAMD8, ABL1, SLC14A2, ZMYND11, LTBP1, LOC729911, DOCK2, BBS9, PRKN, PHLPP1, CAMK1D, PXDNL, PRR5, ADISSP, PDE11A, GDNF, AOAH, FAM204A, SCNN1A, KLHL29, PRAMEF12, NID1,
VPS13D, NCOA1, ITGA9, ATP6V0A4, PAK5, LOC440704, DNHD1, LOC100505718, PFKFB2, SYT17, RTF2, ELP3, B4GALNT1, DXO, ADAM23, ANP32CP, DIS3L, COL19A1, JAKMIP1, TEX9, DHRS3, LY86-AS1, ODAD2, GPC5, PTPRZ1,
SH3BP5, WWC1, LOC643770, TMTC1, ZBP1, WDR64, TCF7, ITGA8, ABCC9, PRICKLE2, OPCML, DLGAP1, GFOD1, CEMIP2, MCC, LIMCH1, LOC100128714, NAV2, RFC2, DPP8, MEP1A, KLHL3, RBMS3, CDKAL1, ROS1,
PTPRM, OR10J1, COL26A1, ALDH2, TRIM62, ZDHHC21, TNIP2, RUFY3, KIAA1549L, ACP3, RNF212, APOH, COL18A1, PDE10A, CNOT11, GNPTAB, GBE1, ECE1, ERC2, TDO2, DMGDH, CDK6, FXYD3, LAMP5, HDAC11,
PADI4, DSCAML1, SMAD9, MYO19, ITPR1, MIPEPP3, LOC349160, TMEM201, ZW10, RIMS1, TCP11, CTNNA3, CAPN2, MBTPS1, CFAP47, TLL1, RYBP, SH2D4B, TRIM58, ZSWIM3, CNTNAP2, TSPEAR, GRAMD2B, USP28, TANGO6,
MCTP2, ADAM12, MAK, STK40, WWOX, ABCA13, IVD, PDE3B, MUSK, PDZRN4, KALRN, COX6B1, SCN9A, GUCA1C, NXN, CAPN14, MKKS, BBS2, SMARCA2, SLC39A11, OTX2-AS1, HYDIN, DKFZp451B082, APBB2, COPB1,
CNOT1, ALMS1, SNX9, WDR62, ZNF704, VIT, ASB17, FARP1, COL22A1, DDA1, PLPPR1, SULF1, NAA25, MAP4K4, PARL, KCNIP1, SPOCK1, TNR, EBF4, PCNT, LRMDA, FAM193A, EPAS1, RANBP9, SASH1,
ZNF30, IL31RA, ST8SIA4, GPM6A, TCN2, DNTTIP1, SPTA1, NFASC, DCDC2, GFAP, CD96, ZNF792, PRKCE, MTUS2, LAMC3, MTMR7, PIEZO2, ANKRD12, ETV1, KIF16B, LAMA1, GALC, ZNF578, PLEKHA2, C1QTNF9B,
PRELID2, THRB, C12orf42, USO1, METTL24, ITGAE, PAPPA2, LOC100288798, FLJ45831, BOLA3, GFRA1, ERAL1, CCDC184, LYPD6B, HEPHL1, IGSF21, ZC3H4, NCKAP5, NME8, ICA1L, GRSF1, ADAMTS9, ELOVL6, HSPA8, AJAP1,
ADGRL3, PARVA, THSD4, ATP8B5P, TNIK, NUP35, PELI2, LRRTM1, DHX34, PCDH15, RLF, KSR2, ABHD17C, NAGA, CHLSN, WIPI2, STRN, TBCD, PDE1A, IL12RB2, LYPD6, SEC63, USP44, ERICH6B, ARL6IP5,
SV2B, CPLANE1, VPS35L, ZNF516, CHD2, RIN3, MCPH1, BDNF-AS, OTOGL, CPNE5, UNC5C, HEATR4, ALG6, PCDH7, C8orf34, ROCK1, MSH4, SV2C, ITGBL1, SFXN4, THAP8, TNNI3K, RBM19, PATJ, FREM1,
DZIP3, STPG2, EML1, DDX4, KCNK9, ANPEP, SLC1A6, PRKG1, CABP7, SRGAP3, EXOC2, CNTN3, FOXO1, SLC47A2, ANKS1B, CDH11, MATN2, AP1S3, WDFY2, RNF181, CNTN4, ANKRD30B, TRAF3IP2-AS1, ABTB2, NCKAP5L,
ARHGDIB, ARHGAP18, STARD13, KCNAB1, SIPA1L2, FAM222B, CNIH3, MLX, FAM117B, DDAH1, VPS4B, MAPRE2, RARS1, ME3, MYO18B, ARSB, CRX, CELA3A, PCDHGA1, FBXO36, BPTF, MYH13, SMIM23, TAF7, CCDC33,
GBA3, DPYD, NETO1, AAK1, HLTF, SCN7A, MRPL30, UBE2L3, ABI3BP, CASP6, SGCE, PRDM10, RELN, PLA2G4C, HECW2, COX7B2, ACSL5, MYO3B, RGL1, FANCI, TARBP1, SMARCA5, NRG3, MTCL1, ICAM3,
CPEB3, FRAS1, VAV3, PLD5, SLC22A13, TRAF4, GPATCH2L, LIN7B, ERBB4, CDKL2, SLC17A8, IRX2, ANGEL2, ST14, ITGA11, CRYBG1, MAP3K13, ZNF727, MOB1A, CHURC1-FNTB, KNSTRN, NCALD, HS3ST4, FAM169A, FAM171A1,
DBF4, BPIFC, UNC80, FBXO41, QSER1, DLEU2, MDGA2, EXD2, GRM4, SLC26A9, ITIH5, CCDC102B, LDLRAD3, CNTN6, AGBL4, FCER1A, KDM4C, ABLIM2, KDM4B, AGPAT2, CEP192, KCNJ6, TMEM244, PDGFD, TSPAN5,
PGCKA1, ROCK1P1, MN1, CASD1, FER1L6-AS1, SLC25A40, CCSER1, ZNF462

Gene set: eye disease
An eye and adnexa disease that is located_in the eye. (Human Disease Ontology, DOID_5614)
Link: http://jjwanglab.org/gwasdb/gwasdb2/gwasdb2/go_trait/DOID:5614
